Cell type: basophil, bone marrow
Species: Homo sapiens
Database: Human Reference Atlas ASCT+B tables
Located in: Bone marrow
Organ: bone marrow

Gene markers (7):
CPA3, GATA2, MS4A3, CLC, HDC, IL5RA, IL3RA

Protein markers (3):
FcER1A+, CD125+, CD127hi
